Organism: Rattus norvegicus
Source: Alliance of Genome Resources disease annotations
Evidence codes: IEA electronic annotation

Associated genes (2):
- Tpm2 (tropomyosin 2): implicated via orthology, IEA based on TPM2 (Hsa)
- Chrng (cholinergic receptor nicotinic gamma subunit): implicated via orthology, IEA based on CHRNG (Hsa)

Further genes annotated to more specific terms (1):
Myh3

Disease: contractures, pterygia, and spondylocarpotarsal fusion syndrome
A syndrome that is characterized by permanently bent fingers, short stature, rocker-bottom or club feet, joints that are bent in a fixed position, union or webbing of the skin between the fingers, and/or webbing of the neck, inside bend of the elbows, back of the knees and armpits.
Identifier: DOID:0080110
Synonyms: Contractures, Pterygia, and Spondylocarpotarsal Fusion Syndromes; Escobar syndrome; EVMPS; familial pterygium syndrome; multiple pterygium syndrome; multiple pterygium syndrome, Escobar type
Parent terms: is a dysostosis; is a syndrome; is a malignant hyperthermia; is a Skin Abnormalities; is a Contracture; is a Multiple Abnormalities
Child terms with annotated genes: contractures, pterygia, and spondylocarpotarsal fusion syndrome 1A (1); contractures, pterygia, and spondylocarpotarsal fusion syndrome 1B (1)
